Central Nervous System Leukaemia
Homo sapiens, Harmonizome dataset DisGeNET Gene-Disease Associations

Link: https://www.disgenet.org/browser/0/1/0/C1332884
Set type: disease
Association: gene-disease associations curated from genetic association studies
Measurement: genetic association by data aggregation from genome-wide association and other genetic association studies

Genes (15):
LAMC2 PAEP CDKN2A CSF2 ATN1 NCAM1 CD19 ICAM1 LGMN MME VEGFA MAP2K1 ASPG RAC2 KMT2A
